SUMO is proteolytically processed
Homo sapiens, miEAA, miRPathDB Reactome mature

microRNAs (8):
- hsa-miR-3154
- hsa-miR-4481
- hsa-miR-4745-5p
- hsa-miR-6756-5p
- hsa-miR-6766-5p
- hsa-miR-6795-5p
- hsa-miR-6804-5p
- hsa-miR-6887-5p
